Organism: Homo sapiens
Source: ChEA3 tissue library, other lower GI
Content: genes co-expressed with the factor in samples of this tissue

Co-expressed genes (300):
MTMR4, SNX1, SP1, CTNNB1, SUN1, SPRY2, ERLIN1, ARHGEF11, NPTN, CTNND1, PTPRJ, IARS2, RBM33, SEPTIN8, PDE8A, UBP1, NBR1, MDH1, SAP30L, MKRN1, RBBP7, DDX42, LRIG1, CUL4A, MAPK1,
NR2C2, BCL2L2, HNRNPA1, TM9SF2, SRSF5, ADAR, ELP1, KHNYN, HIPK1, GPBP1L1, JAK1, EWSR1, NSD2, FOXJ3, TARBP1, H2AZ2, KDM3B, ZNF740, RAF1, EEF1A1, LRPPRC, CRKL, HNRNPUL2-BSCL2, UBR7, KDM3A,
ARHGEF7, FAM168B, PUM2, SENP3, WDR11, EIF4B, NSUN2, MAT2A, MED14, MCMBP, WAC, SETD3, TMEM248, TCF20, ESYT2, DCAF8, RMND5A, LMNB1, M6PR, EFNB2, ADNP, ECPAS, ENC1, YWHAH, YWHAQ,
GTF2IP4, GRSF1, HNRNPH2, NEK9, LBR, DDX47, ACAD11, HIBADH, COPB1, ZNF664, CAB39, GALNT12, DENND11, PHF10, DUSP16, GPRASP1, DHX9, RAD21, ASXL1, ITPRID2, PICALM, ZBTB5, BIVM-ERCC5, ZCCHC14, NUP160,
HNRNPL, SNX2, ZC3H11A, ZMYND11, TRPC4AP, BLTP2, ARHGEF6, PPP4R1, FAM111A, FZD5, KBTBD2, SORT1, DLST, DOCK9, MAPRE1, MARCHF6, NEO1, KLF13, PPP4R3A, HTATSF1, AHSA2P, ATL2, CSDE1, MCM6, RAPGEF2,
FAM120A, CNOT1, MAPK14, FZD1, IRF2BP2, TFDP1, EIF4EBP2, IST1, EGLN1, FCHSD2, OSBP, NET1, DIDO1, DYRK1A, TSPAN13, CDKN1B, STARD7, AFG3L2, RCOR1, EEIG2, ATP1B3, PBX2, TBC1D9, NPIPA1, FBXO34,
GPSM2, ALDH18A1, HARS2, MTUS1, KCTD3, MSL1, HBP1, KHDRBS1, IL13RA1, MBD1, VAPA, LRCH1, SEL1L3, DCAF12, MAP2K4, EXT2, CCDC93, ZBTB40, TMBIM6, PDIA3, POGK, SEC24C, CREG1, METTL9, GALNT1,
SEPTIN2, COPB2, CASC3, KDM1A, CUL3, APP, PAIP1, LTA4H, COPA, NFATC2, KLHL12, FAM20B, ERLIN2, PAN2, MCL1, IPO5, PPP2CA, PPP1R15B, UGT8, TJP2, CNN3, RPRD1B, FBXW2, ELF1, TSPAN3,
ATPAF1, CAMK2D, UNC13B, PAFAH1B1, KDELR2, ALS2, KLHDC2, SNX3, PJA2, WTAP, ADIPOR2, RIPK1, XPO7, INPP4A, SRSF9, WDR48, ABCB10, ZNF266, NCOA4, UBE4A, COL3A1, LANCL1, CMTM4, OGT, NUP205,
SF3B1, MAML1, TENT4A, LAMA3, HNRNPK, CCNG1, HERC2P2, RRM1, JAG1, ARFGEF2, PPP6R3, KCTD20, TOPBP1, GNB1, ABHD2, KIF13A, NPEPPS, GSPT1, GTF2I, OXSR1, RYK, NCKAP1, UQCRC2, SPAG5, PPP2CB,
TMEM164, SUCLG2, ADD3, UBQLN1, PHC1, HECA, USP24, SESN1, PCF11, TRIM44, HSPA8, EIF4G2, SARAF, PDCD6IP, CREBZF, ANKMY2, SNRNP200, IQGAP3, MTMR1, PPP3CB, WASH5P, FAN1, PPP2R5C, PHKB, ZFP62,
BMP2K, STX3, CYFIP1, VPS35, EIF3E, CPSF7, B4GALT5, SERINC1, PON2, CUL1, KIAA0232, UBTD2, PEX5, ATRN, TMEM131, JOSD1, SRSF1, PARP4, XPNPEP1, HNRNPF, PRPF8, EIF5, KLF3, GLCE, TOMM70

Transcription factor: TSC22D1 (TSC22 domain family member 1)
